Organism: Homo sapiens
Source: Harmonizome dataset CCLE Cell Line Gene Mutation Profiles
Set type: cell line
Association: gene-cell line associations by mutation of gene in cell line
Measurement: gene mutation by hybrid capture sequencing

Genes (76):
- ADAM17 (ADAM metallopeptidase domain 17)
- ADAM28 (ADAM metallopeptidase domain 28)
- ADGRB3 (adhesion G protein-coupled receptor B3)
- AKAP12 (A-kinase anchoring protein 12)
- AKAP6 (A-kinase anchoring protein 6)
- AKAP9 (A-kinase anchoring protein 9)
- ARID1A (AT-rich interaction domain 1A)
- BTG1 (BTG anti-proliferation factor 1)
- CACNB2 (calcium voltage-gated channel auxiliary subunit beta 2)
- CDC73 (cell division cycle 73)
- CDK3 (cyclin dependent kinase 3)
- CDKL1 (cyclin dependent kinase like 1)
- CEP43 (centrosomal protein 43)
- CLTCL1 (clathrin heavy chain like 1)
- COQ8A (coenzyme Q8A)
- CREB3L2 (cAMP responsive element binding protein 3 like 2)
- CSF1R (colony stimulating factor 1 receptor)
- CSNK2A1 (casein kinase 2 alpha 1)
- CXCL12 (C-X-C motif chemokine ligand 12)
- DDR2 (discoidin domain receptor tyrosine kinase 2)
- DMAC2L (distal membrane arm assembly component 2 like)
- ECM1 (extracellular matrix protein 1)
- ERBB3 (erb-b2 receptor tyrosine kinase 3)
- ERN1 (endoplasmic reticulum to nucleus signaling 1)
- ETV1 (ETS variant transcription factor 1)
- FGFR3 (fibroblast growth factor receptor 3)
- FLI1 (Fli-1 proto-oncogene, ETS transcription factor)
- FLNA (filamin A)
- FN1 (fibronectin 1)
- FZD1 (frizzled class receptor 1)
- GRIA3 (glutamate ionotropic receptor AMPA type subunit 3)
- GUCY2C (guanylate cyclase 2C)
- HNF1A (HNF1 homeobox A)
- ILK (integrin linked kinase)
- INSRR (insulin receptor related receptor)
- ITPR2 (inositol 1,4,5-trisphosphate receptor type 2)
- KCNH2 (potassium voltage-gated channel subfamily H member 2)
- KRAS (KRas proto-oncogene, GTPase)
- LAMA1 (laminin subunit alpha 1)
- LRP1B (LDL receptor related protein 1B)
- MAFB (MAF bZIP transcription factor B)
- MAML3 (mastermind like transcriptional coactivator 3)
- MAP3K1 (mitogen-activated protein kinase kinase kinase 1)
- MAP3K14 (mitogen-activated protein kinase kinase kinase 14)
- MAPKBP1 (mitogen-activated protein kinase binding protein 1)
- MCF2 (MCF.2 cell line derived transforming sequence)
- MECOM (MDS1 and EVI1 complex locus)
- MLH1 (mutL homolog 1)
- MTOR (mechanistic target of rapamycin kinase)
- MYH1 (myosin heavy chain 1)
- NAV3 (neuron navigator 3)
- NCAM1 (neural cell adhesion molecule 1)
- NEK3 (NIMA related kinase 3)
- NEK5 (NIMA related kinase 5)
- NOTCH4 (notch receptor 4)
- NPR1 (natriuretic peptide receptor 1)
- NR1H2 (nuclear receptor subfamily 1 group H member 2)
- PCDH15 (protocadherin related 15)
- PDGFRA (platelet derived growth factor receptor alpha)
- PIK3C2G (phosphatidylinositol-4-phosphate 3-kinase catalytic subunit type 2 gamma)
- PIP4K2A (phosphatidylinositol-5-phosphate 4-kinase type 2 alpha)
- PLD1 (phospholipase D1)
- PMS1 (PMS1 homolog 1, mismatch repair system component)
- PRDM16 (PR/SET domain 16)
- PRKCA (protein kinase C alpha)
- PRKD2 (protein kinase D2)
- PRKDC (protein kinase, DNA-activated, catalytic subunit)
- RGL3 (ral guanine nucleotide dissociation stimulator like 3)
- SACS (sacsin molecular chaperone)
- SS18 (SS18 subunit of BAF chromatin remodeling complex)
- TG (thyroglobulin)
- TLR4 (toll like receptor 4)
- TOP2B (DNA topoisomerase II beta)
- TP53 (tumor protein p53)
- TTN (titin)
- VEGFC (vascular endothelial growth factor C)

Set: NCIH1792
disease: adenocarcinoma (lung primary) (Cell Line Ontology, CLO_0008019)
